Gene list: HIC1
Species: Mus musculus
Database: Enrichr library JASPAR PWM Mouse 2025
Set type: genes with a predicted binding motif of a transcription factor near the promoter
Resource: https://jaspar.elixir.no/

Genes (2500):
Atg4a, Rplp2, Plcxd3, Slc5a10, Ets2, Sars2, Spesp1, Elovl5, Mmel1, Gpr37l1, Olfml1, Krt5, Gprc5b, Vsig8, Riok3, Hivep1, Idua, Bmf, Rabl3, Agbl3, Drc10, Cryzl1, Ywhaz, Uprt, Lrfn2,
Tmprss7, Anpep, Tcap, SERPINB3, Ptk2, Crygb, Hnrnpab, Tbcc, RSPH3, Ncoa4, Rmdn3, OPN1MW3, DEFB107A, Cbx6, Sec24d, Prrt1b, Ndufb11, Fbxo28, Shisa8, Trappc3, MORC2, Tjp3, Grhl3, Fabp1, Tnfsf18,
Adgrg1, Slc50a1, Mog, Axl, Cd300c, Ly6d, Desi2, Hgs, Nipal4, Ripk2, Ankrd65, P2rx1, OR2AK2, Cd200r1, Bmp1, Stum, Dusp6, Wdr27, Wdr31, Coxfa4, Pxdn, Fam163b, Ldb2, TAAR8, Dtna,
Trim63, Rassf6, Ccdc192, Cetn1, Lgals3, Scd1, Or8k3, Cfap52, Ncstn, Pcdh20, Endou, Or6c76, Fgfbp3, Ubac1, Cdhr5, Stpg1, Mmp21, Ilkap, Mrpl12, Stab2, Cep43, Alpk3, S1pr4, Sybu, Trappc10,
Sycp2, Mrgprx1, Cdkn2d, Sstr5, Adamts5, Lgi3, Rsad1, Itsn1, Slc15a2, Smim17, Vti1b, Klhl26, Krt75, Ucn, Ntng2, Syde2, Nsmce1, Xpa, Pxylp1, Rimbp2, Znrd2, Ndrg1, Zmpste24, Slc19a1, Tnfaip8l2,
Rbm38, Wdr62, Hsd17b1, Rnase12, Ccna1, Calcb, Gsap, Or56b1, Satb2, Rhbdl1, Rhot2, Dnm3, Or2h1, Or5d14, Niban3, Tspan15, Susd5, Mrps24, Fasn, Cbln4, Rps6kl1, Or51f1, Ehd3, Dbx2, F2rl3,
Slc5a12, Kif19a, Rtn4ip1, Tab3, Strip1, Rsad2, Thsd8, Kif18a, Slc26a3, Pcnp, Yipf3, Myef2, Pde6d, Krtap8-1, Bpifa1, Ablim3, LOC107987479, Parvg, Eif5b, Nhlrc1, Rab27a, Zbed6, Fbxl12, Rufy4, Ube4b,
Marchf1, Cfap54, Cacna1h, Arrdc3, FXYD6-FXYD2, Cpb2, Fam78a, Mrpl30, Krt1, Creb1, Mrpl35, Snx25, Otof, Slain2, Prdx5, Wdsub1, Cox10, Map3k9, Ndufaf7, Eif2b3, Ptk6, Trim5, Wdr38, Atf6, Stard13,
Ttc7b, Adam32, Mmp13, Slc37a1, Lgals12, Ift20, Mc3r, Pcnx4, Pam16, Pde11a, Slc24a5, Mfng, Mettl16, Aadac, Mogat2, Arl2, Ptprcap, U2surp, Crispld1, Kbtbd7, Creb3l3, Klhdc7b, Tfdp2, Ndfip1, Slco3a1,
OR5T2, Dclre1c, Prdx2, Lmod3, Fam110a, OR2T8, Tshr, Nnmt, Dsc3, P2ry4, Arhgap4, Klk14, Fndc7, Ces5a, Slc28a2, Nme8, Mbd1, Mipep, Lrrc10b, E2f2, Kcnmb3, NPY4R2, SLFN12L, Abr, Arhgef9,
Nsf, Gal3st1, Bmp3, Tulp4, Yipf6, Lgals4, Ripply2, Ncaph2, Grpr, Txndc9, Atp6v1e2, ZNF519, Pcp4, Dennd11, Scnn1g, Rep15, H2bc13, AQP12B, Uxt, Fa2h, PWWP4, Pou2af2, Krt72, Tbc1d10b, ZNF644,
Kcnk16, Spata18, Chl1, Adgrl1, Fbxw20, Gpr152, Fto, Hfe, Large2, Trp73, Med31, Smap2, Meltf, Sdccag8, Rbm22, Prph2, Osbpl7, Ttc9c, Krt14, Col12a1, Ift46, Jag1, Orc3, Cxcl10, Nucb1,
Smpx, Plcl1, Ankrd33, Cib3, Hemgn, Gabra4, Alkbh5, Dolk, Kmt5c, Ralgps1, Sod2, Ccl27a, Prss2, Dgcr2, Sv2c, Nit1, Ugt1a6a, Pkp3, Krt18, Crtac1, Fyttd1, Tprg1l, Nod1, ALPP, REG1B,
Adrb2, Cmtm1, Slx4ip, Ciapin1, Odad2, Sdcbp, Dnajc14, Glipr1, Sec22a, Tmprss9, SLCO1A2, Alyref, Csnk2a2, Spry2, Mtln, Nudt17, Vti1a, Prkcsh, Ovol3, TCP10L, Cd300lf, Fry, Apoa4, LY6S, Lcn9,
Sco2, Smarcd3, Cd151, Lysmd4, Ywhah, Puf60, Krt2, Fbn1, LYZL2, Pdpk1, Thtpa, Larp1b, Lman2l, Pdhx, Cltb, Prdm12, Cep20, Polr3k, Socs4, CYP4F2, Pid1, Ap5z1, Fez2, Tmem207, Akap1,
Adam11, Nup188, Gabpb2, Sar1b, OR4A16, Coasy, Blcap, Tnip1, B3gnt9, CRIPTO3, Stard6, Prss57, Krt84, Hsf1, Aoc3, Gabra2, Gramd4, Srpk3, Vamp2, Pfkm, Scrn2, C4a, Tex261, Hdac3, Muc20,
Zswim2, Mettl1, Samhd1, Gzmb, Ckm, Unc13d, Slc68a1, Rbm20, Ttc21b, Slc43a2, Trpm5, Camk2n2, Lmod1, Duoxa2, Gatad1, Acot1, Fut9, Sult2a1, SERPINA3, Lalba, Tmem102, Papss2, Ripor2, Tmem92, Rflna,
Slc2a2, Ankrd39, Brip1, Cela2a, Carmil3, Glyat, Alox8, Manbal, Fcna, Cer1, Tmem254, Myl10, Tac4, Unc5c, Tmem62, Il12b, Tex13b, Rinl, Dock2, Gpr33, Aldh1l2, RBMY1D, Npat, Sstr3, Slc16a13,
Cers6, C1ra, Upk1a, Myoz3, Rgs14, Musk, Nop53, Wdr35, Or6c68, LOC112694756, Neu2, Abo, Epx, Egr4, Asb14, Ect2l, Atic, Ccl28, Acss3, Glt6d1, Evi2b, Mapk15, Cdc25b, Ifi211, Pcdh10,
Cct8, Pmis2, Plcxd1, Trpv6, Sec14l2, Ca5a, Myh13, RNASET2, Mtch2, Dnah6, Adra1d, Slc1a6, Homer2, Ndufb4, Plcb3, Slc25a12, Rab42, Tdrd3, Wdfy4, Syt8, Pnliprp2, Tep1, Frat1, Krt23, Cxcr5,
Lrrc75b, Gdpd1, Wfs1, Glce, Trim41, Scn8a, Exoc5, Ccdc34, Tspan32, Aspdh, Ncaph, Ramp3, Hand2, SULT1C3, Sdf4, Hp1bp3, Itch, Vsig2, Nwd2, Tcim, Pspn, Pnck, Gusb, Eif4e, Umodl1,
Tigar, Ugt2a1, Tusc2, Acad10, Kcnt1, Prxl2a, Ptpn13, VN1R5, Dok4, CLEC4C, Rnpepl1, CCT8L2, Klhdc7a, Hras, Tmem71, Slamf8, Adra2c, Coq9, Zfp316, Mapre2, Ndufab1, Hamp, Wdr1, Wnt5a, Btbd8,
Capn12, Tspo, Fam111a, Acot9, P2ry10, Psmg1, Nup37, Smim38, Lrig3, Ap1s1, Herpud1, Cav3, Rnf224, Vgll3, Farp2, Ccdc149, Efs, Syt3, Zpbp2, Nfya, Terf2, Dpysl3, Unc5cl, Or5an1, Kif24,
Acot7, C1ql2, Prr35, Perm1, OR10AG1, B3gat1, Cimap3, Ints3, Ddi2, Myl7, Senp2, Dpy19l3, Nfil3, Lypd8, Mat2b, Btg3, Tor1aip1, Ech1, Gorasp1, Cln3, Rbm15, Eif4g2, Ssu2, Unc93b1, Slc35f3,
Padi4, Asz1, Scamp1, Zdhhc1, MT1X, Rnf139, Pms2, Wiz, Ajm1, Lrrc8c, Pabpc6, Obp2b, Slit2, Csrp3, Golm2, Tmco6, C1d, Cpped1, Guca2b, Xrcc6, Erc2, Iba57, Tspyl1, Dph7, Tspan31,
Neurod6, Pdia2, DEFB115, Zbtb8a, Ihh, Ddrgk1, Acvr1c, Zfp64, Or2d2, DYNLT1, Diablo, Lfng, Mfap1a, Fbxl6, Syce1l, Ugt3a2, Msantd5, Ldhc, Mob2, Nprl2, Lrfn3, Arnt2, C8a, Slamf9, Zfp354a,
Irf2bpl, Klhl32, Or52n4, Ly6g6f, Cnbp, Rasa3, Lyg1, Dcaf12l2, Orm2, Tinf2, Nlrp10, Setd4, Trit1, Acads, Ap5s1, Gpr146, Tbx22, Rap2b, Tagap, Ica1, Sipa1, Il17c, Tpsb2, Spata25, Lpar1,
Hdac7, Fhip2a, Zfp784, Tanc1, Pex16, Gmnn, Nlk, Grhl2, Cdr2, Dand5, Emid1, Sepsecs, Kcnf1, Tsc1, Mmp8, Mybph, Prss55, Kifc1, Serpinb12, Epgn, Kctd4, Poc1b, Prl, Ccl7, Tac2,
Cfb, Sema4b, Insyn2a, Mzf1, Reep4, Slc8b1, Gtse1, Clec4g, Gabrb3, OR13H1, Rbm7, Eif3m, Doc2a, Gng13, Rxfp4, Gpm6b, Ckap2l, Ppy, Slc26a7, Prss21, Zdhhc4, Slc9a1, Bcar3, Prelp, Atp13a3,
Rad51b, Catsper3, Efcab3, Tmprss5, Or11h7, Wnt10a, Hao1, Rpl15, HLA-DMB, Pcdhb5, CTAG1B, Gna14, Igfbp7, Atl2, Txk, Sfrp2, Or4c15, Mnd1, Ear3, Spred2, Akap13, Pm20d1, Prss48, Pcdhb4, Cdca4,
Tdrkh, Hephl1, Stac3, Tsga10ip, Sytl3, Fsd2, Cc2d1b, Ccdc185, Amn, Mageb6-ps, Pias4, Scx, Mcrip1, Mpp2, Vps26b, Kansl1l, Fth1, PRAMEF7, Nlrp4e, Pwwp2a, Pnldc1, Map4k2, Col5a2, Pdzd2, Foxp2,
Nadsyn1, Slc16a5, Arcn1, TAS2R13, Slc2a13, Psme1, Klrb1, Cadps2, Nme1, Nmnat3, Mx1, Eipr1, Zic2, Phf14, Tecpr1, Zfp42, Adamtsl2, Tssc4, Pyy, Prps1l1, Setd2, Rp1l1, Adra2a, Cimap1b, Smarcad1,
Fyb2, Srpra, Arrdc4, Pkd2l2, Magea10, Kctd3, Atp5f1d, Shisa4, Bckdha, Rem1, Plcxd2, Prrc1, Dhh, Zcchc24, Syne3, Ptgds, Nr2f6, Rnf186, Krabd3, Prss33, Apoc3, Slc5a6, Yipf7, Grhl1, Cep104,
Aldh3b2, Esyt3, Dmrtc2, Actn1, Zfand5, Fahd2a, Mcat, Cacna2d2, Ankrd16, Tmem72, Dapp1, Cldn25, Atpaf1, Psma7, Asb18, Sergef, Phf7, Or2w1, Plscr1, Snx4, Nat8, Pttg1ip2, Rimklb, Sema3b, E4f1,
Ms4a7, Runx1, Rdh12, Nudt1, Aldh1a1, Tas2r146-ps1, Pigbos1, Cyp7b1, CEACAM21, Chrna5, Gpr62, R3hdml, Dlgap5, Wdr86, Satb1, Fzd7, Naxd, Rab3gap1, Cdh17, Rcan3, Eri3, Espn, Lrp12, L3mbtl3, Gdf9,
Adcy6, Ldhb, Or56b2, Rchy1, Tpm4, Chtop, Mkln1, Kcna10, ZNF274, Ifna7, Tmem223, Prelid3b, Pdcl3, Lrrn2, Gfpt2, Prr22, Ankrd6, Lrrc59, Lypla2, Th, Eif2a, Sack1c, Nrde2, Mlana, Xpo5,
Ube2a, Rusc2, Hdhd3, Tex47, Bsg, Rpn1, Crybb2, Sntn, Wfdc8, Crls1, Polh, Naa10, Polr1d, Rab26, Ceacam18, Ctxn2, Plppr3, Acot8, Ccn5, Eml3, Tubb4a, Gadl1, Ppp3r1, Mcoln3, Cers1,
SLC22A9, Ffar3, Mex3d, Ltbp3, Cdt1, Adat3, Tpgs1, Man1b1, Drd4, Or6b3, Hc, Tcerg1, Capn9, Slc24a4, Dmxl2, Dhrs11, Gipc3, Krt28, Kmt5b, Lamtor1, Cxcr4, Rarres2, Cox20, Rce1, Tmem270,
Ptpru, Serpine2, Clec3b, Rad54l, Gpr3, Psma6, Kdm4c, Ncoa2, Ddx56, Tspear, Dnaaf3, Tmc3, Pikfyve, KRT6C, Oard1, Tmem239, Reep5, Sh3bp5, Ptprn2, Scml4, Gdnf, B3galt9, Paqr7, Uts2b, Gstp1,
CMTM2, Il9, Hecw1, Spink4, Xkr5, Htr3a, DYNLT2, Hddc3, Myzap, Ifitm5, Ormdl2, Slc38a1, Sptssb, Ptger1, Ppp4r1, Amigo3, Grip2, Crisp3, Sbk2, Park7, Lrp1b, LRRC37A2, Potefam1, Dhodh, Sox8,
Kcng4, Sema4a, Nlrp6, Rfesd, Arhgap11a, Or10j5, Tmem190, Rpgrip1l, Gtf2ird1, Uvssa, Ift54, Tet1, Orai2, Kcnh8, Eif1ax, Zmym3, Cntn4, FAM25G, Pfn1, Snf8, Pgam5, Ift70b, Capn11, Marchf2, Gpr180,
Eps8l3, Actr6, Krt33a, Acot12, Mrpl1, Parpbp, Ccdc70, Ift80, Josd1, Atp2b3, Psmb10, Glra2, OR5J2, Ywhae, Scrib, Cytip, Cdc5l, Ccnq, Mkks, TNFRSF10D, Flcn, Lrat, OR1A2, Spic, Dusp13b,
Tbc1d8, Abcd4, Clip2, Map4k5, Ptpn14, Ermard, Mrpl40, Rrn3, Hsd11b1, Nkx6-2, Slitrk4, Vwc2l, Arhgef39, Rnf10, Ccl8, Gemin8, Selenot, Uqcrb, Pou3f1, Hoatz, Enox1, ZNF446, Zfp689, Atn1, Lactbl1,
Eif2ak3, Kbtbd2, Gpr158, Rab40c, Polr2l, ZNF233, Trpv5, Tmprss4, LILRB5, Slc5a8, LOC102724652, Slc2a5, Ankrd44, Igfbp2, Cs, Calhm1, Tcaf1, Serpinc1, Ehbp1l1, Rab11fip4, Apol7a, Hs6st3, Bahcc1, Elavl3, Lgsn,
Dcaf17, Gsk3a, OR7G1, Dynlrb1, Ammecr1l, Dnah9, Ggps1, C2cd4d, Lhfpl3, Dspp, Adgrb2, Selenok, Sofu1, Pabpc1l2b, Lztfl1, Fpr2, Gm21992, Bicdl2, Trabd, Slurp1, Ntn4, Adig, Rpl23a, Fdps, Aldoc,
Lmntd2, Il34, Krt17, Cfap206, Cacnb1, Dnajc30, Cntn5, Ntn3, Gsg1, Erln, Syt6, Gcc2, Or6c1, Atp2b4, Pik3c2g, Tef, Nfx1, Prkd2, OR2AJ1, C1qtnf1, Slc27a6, Hid1, Adcy8, Scrn1, Selplg,
Pipox, OR7E24, Serpina1f, Kndc1, Flrt2, Arhgap20, Yju2b, C8g, Foxb1, Per2, Vill, Rdh5, Rtcb, Apbb3, Arid1a, ZNF627, SLCO1B1, Fam107b, Wdr88, Slc5a1, Defa6, Trp53rkb, Ankrd46, Edar, ACSM2B,
SLC52A1, Iqub, Mcc, Entpd7, Pkn3, Rpl19, Jph3, Irgm1, Palld, Gldn, Tmem74, Tusc3, ZNF804B, Dnajc3, Ntrk3, Or1d2, Svop, Cfap90, Zkscan17, Usp29, Pgap4, Lmnb2, OR14C36, Smarca2, Ankrd13a,
Trim3, Ager, Serp1, Arl14ep, Ocel1, Tnfsf12, Txn2, Nudt11, Foxn1, Hic1, Arpp19, Nlgn3, Pdxk, Cipc, Erich3, Cd209a, OR56B4, Smg8, Ttc39b, Fat2, Csta1, Pomc, Lgalsl, Gpr31, Bpifa3,
Cd209b, Krt79, Tdrd9, OR7D4, Per1, Eef1akmt3, Krt35, Gpr25, Ldlrad2, Spag6, Spryd4, Krt80, Col4a5, Sft2d2, OR11A1, KRTAP4-3, Nanos2, Galntl6, Sprtn, Bnip3l, Slc1a4, Spart, Ak3, Utp25, Rccd1,
Nubp2, Smyd1, Tmem174, Btc, Psapl1, Derl1, Nrsn1, Sst, Ciz1, Rubcn, Igsf8, Nrarp, Tspyl5, Arhgdig, Ube2t, Tspan4, Tiam1, Helb, Teddm1a, Wif1, Stmp1, Atp8a2, Pitx3, Ankrd34c, Smox,
Sec14l4, Ttc21a, Enpp6, Septin3, Nr6a1, Trak1, Shcbp1l, Arhgef10l, Pde8b, Awat2, Usp30, Atp13a2, Thsd7b, Rsph9, ZNF34, Hmgcll1, Tex52, Hmga2, Anp32a, Gm527, Zfp865, Rabggta, Nceh1, Ndrg2, Ptges2,
Phgdh, Adgrd1, SERPINA1, Rhebl1, Creg2, Epdr1, Rabggtb, Metap2, Rab4a, Krt39, Tm7sf2, Gorab, OR5P2, Nemp1, Card14, Or52n2, Chia1, Agxt2, Wfdc1, Foxi1, Pi16, Gtf2e1, Ddx3x, Sardh, Rab9b,
Nanos1, Pik3ap1, Slc39a4, Slc41a2, Tk2, Lrrc3c, Dhx9, Aimp2, Spata2l, Amdhd1, Gsc2, FAM9B, FAM236B, Ncs1, Sumf1, Slc44a5, Fitm1, Pon1, ZC3H11C, Tceanc, Capza1, Cd164l2, Rapgefl1, Becn1, Spata31h1,
Cldn17, Cdadc1, Cdh15, Hapln1, Elf4, Ephb2, Wdr89, Dffb, Kcnj10, Nr1i2, Pdhb, Atat1, Hdac8, Ptpn22, Pycard, Krt16, Clu, Gja8, Rbm24, Nkx2-6, Them6, Elmod2, Arhgap9, Elmo3, Or5v1,
Zfp260, Eif4enif1, Rnf25, Spdef, Kif23, Spring1, Vcp, Oas1b, OR5H15, Xiap, Pdia5, Taco1, Heca, Kctd6, Galk1, Zcchc9, Dmrt2, Kdelr3, Hjv, Slc39a14, Aoah, Insm1, Clic3, St8sia2, Csf1,
Slc25a10, Phf11, Slc8a2, Dis3l, Adamdec1, Tcerg1l, Exosc5, Nmnat2, Det1, Pik3r5, Col11a2, Plpp2, Wdr48, Garre1, Tmem127, Dpm3, Hspb8, Nfe2l1, Sgk3, Ccnj, Or5as1, Kif17, Twsg1, Prom2, Clec9a,
TCL1B, Nnt, Ciao1, Tns3, Ints7, Rpl10l, Nkx3-2, Csgalnact1, Trim45, Il2ra, Fbxl22, Kng1, Lims2, Krtap3-3, Or13j1, Nol6, Baiap2l2, Capn2, Entpd6, Tmbim1, Mindy4, Cel, Cfap107, Glis3, Arhgap25,
Zp2, Tcf20, Chac1, Antxrl, Il16, Ipo4, Frem1, Rbms3, Mycbp2, RNF113A, Gfra1, Spsb3, OR10H2, Wdr20, Pdlim7, Nrsn2, Rell2, Tomm6, Actmap, Il24, CYP2A7, Etfbkmt, Ppcdc, Tpbg, Ermap,
Prr5, A4galt, Rab11fip5, Spock1, Nqo1, Cstb, Mrrf, Esr2, Arhgef28, Ptgdr2, SERPINB1, H2bc4, Uckl1, Sdha, Tmem89, Mroh6, Bdkrb1, Hddc2, Fkbp6, Spc24, Hr, Kcnip4, KIAA0825, Dtl, Etnppl,
Pou2af3, Gmfb, Spink13, Adam17, Hspe1, Rps6ka4, Derl3, Bank1, Cep41, Mbnl2, Rcbtb1, Insr, Dnajc9, MIURF, Sema3d, Myo5a, Bud23, Ntsr2, Or2y1, Aoc1, Bop1, Cacna1f, Spred1, Cog4, Etv3,
Rom1, Lnx1, Rars2, Klhdc10, Mamstr, Sart1, Atp5po, Guca2a, Tnfrsf25, Ddx18, Spaca9, Akap3, Hao2, Ccdc157, Dpy19l4, Mbl2, Dtd1, Cabyr, Rabepk, Dnajc5, Tmem229b, Slc35g2, Serpinb6a, Pitpna, Rgs2,
Cd82, Prss35, Slc6a4, Serpinb9, Tars1, Smco1, Aldh1l1, Il11ra1, Plek2, Lhpp, Ferry3, Prss8, Cdc42ep2, Sipa1l3, Cd1d1, Pfdn2, Eif3j1, CLDN34, Acvrl1, P2rx6, Scnn1a, Dnah10, Rnft2, Ndufb2, Slc27a5,
Hrh4, Incenp, Pccb, Nucb2, Slc16a9, Rnase4, G0s2, Krt8, Mms22l, Zscan29, Plekhs1, Pop5, Bcl2l15, Ablim2, Tnfrsf11b, Cldn8, Kbtbd13, Lmf2, Gjd4, Padi6, Mterf2, Itga8, Slc7a10, Ttr, Zdhhc23,
Cnot6l, Cpsf4l, Zfp280d, Negr1, Chit1, Atg13, Il17re, Lrrc56, Or2w3, Wrnip1, Wdr25, Dnmt3b, TAS2R14, Scn4a, Cyb561d2, Rin3, Hes5, Tcof1, Ift122, Rnf170, Mocs2, FAM209B, Chrna4, TAS2R10, Alx4,
Creb3l4, Hipk2, Numbl, Slc13a1, Nme9, Cryab, Dync1i1, Eif2ak1, Nalcn, Sned1, Camk2b, Plcl2, Il22ra1, Agtrap, Thrsp, Prss53, Ptgs2, Scn11a, Iffo1, Spns1, Unc13b, Clca1, Dmtf1, Arl16, Arhgef40,
Slc35h1, Soat2, TAS2R16, SGO2, Clec2d, Acadl, Pnma2, Igsf10, Ppp1cc, Smim29, Dock3, Nox3, Inafm1, Rnf133, Dcdc2b, Jak2, Mapk1ip1l, Sbf2, Pygl, Ercc5, Fzr1, Pprc1, Serpinb8, Ltc4s, Gpd1l,
Chrnd, Rrad, Cpne9, Zdhhc6, Dntt, Nusap1, Mrpl54, Cfi, Rap2c, Il12rb1, Sugt1, Mrgprd, Ptn, Vps4b, Angptl2, Pla2g3, Nid2, KIR2DL4, Abcc5, Cadm3, Mprip, Ccdc137, Uba52, Rbm19, KRTAP13-3,
Nrros, Spcs3, Ppp2r2d, Chchd2l2, Tex26, Evx2, Zfp775, Slc10a6, Tmem176b, Slc2a7, Pdlim2, Iapp, Magi1, Hspbp1, Lratd1, Odad3, Naif1, Mrpl34, Kctd13, Poglut1, Catsper4, Taf10, Tnks, Gbp6, Lrtm2,
Cysltr1, Lipf, Or4c12, Aak1, Zfp36l2, Gnptab, ST20-MTHFS, Spata32, Plac8l1, Tamm41, KRTAP5-11, Insl5, Gal3st3, Tmem59l, Duox2, Metap1d, Zkscan2, Tmem129, Ctcfl, Trpc4, B3galt6, Stk11ip, Bbs9, Fam3b, Uroc1,
Adgrb3, Htr4, Il13, Spop, Sephs1, Strn4, Snrnp200, Tdo2, Polr1b, Zfp148, Wasf2, OR4C45, Slc25a1, Xpo6, Ankrd54, Filip1l, Tle7, Ccdc30, Pycr3, Ssrp1, Gch1, Itgb8, Rplp1, Aatk, Tas1r2,
Cplx1, Rsph14, Tacr1, B3galt1, Syne1, Bin2, Tcf19, Timm8a1, Kcnk6, Cldn20, ZNF780A, Atraid, Gpr61, Prss27, SPATA31F1, Sycn, Kncn, Chrm5, Cdo1, CCL21, Pnpla5, Dgkq, Col20a1, Mthfd1l, Clca2,
Unk, Or5b3, Tlr1, Nxf2, Or6x1, Tgfbr3, Pctp, Alox5, Abcb6, Cemip, Rnf26, Eef1g, Shq1, Rnf123, OR2T5, Denr, Kcnh7, Fbxo46, OR8H3, Rgs9bp, Cbr1, Mak16, Phykpl, Ptgr1, B3galt5,
Zfp365, Enoph1, Dido1, Tmem230, Sgcg, Fam50a, Rcan1, Mpz, Or8i2, Tert, Pcdha4, Parp9, Tnfsf15, Paxx, Cxcl16, FCGR2C, Kcnk7, Treh, Rgn, Krt12, Hcst, Pinx1, Rcan2, Bcl2a1a, Rnf144a,
Tirap, Abcd2, Adck1, Chst12, Entpd8, Dcbld1, Or4c11, Pdk2, Popdc1, Fyco1, Cxadr, Scnn1b, Agxt, Il20, Gba2, Neurl1a, Gpr119, Skida1, Akr1b10, Entpd4, KRTAP10-11, Sc5d, Rdm1, Pacs2, Osr2,
Hbq1a, Elp3, Sbno2, Wnt6, Prickle1, Krt77, Selenop, OR5AC2, KRTAP4-5, Lgi4, Hipk1, Or4k15, Entrep3, Myh9, Rad50, Mpg, Popdc2, Fbh1, Dhx8, Ckap2, Mbd6, Sv2b, Pias1, Sycp3, Cep128,
Stx2, Dph6, Tcl1, Ccdc71l, Xpc, Sohlh1, TRIM22, Pgp, Slc36a3, Ccdc124, Tmem185a, Arpc1b, Eid3, Crb3, Pigb, Nr1i3, Lsm3, Ptchd3, Cnmd, Snd1, Alk, Apba3, Rarg, Or1n2, Plekhd1,
Pcsk9, Pex39, Mta1, Mcrip2, Cars1, Cyp19a1, Ralgapa1, ZNF438, Ppef1, Hsph1, Ncapd3, Synpo2l, Tff3, Atp6v1h, Nsmf, Zmynd15, Nppc, Chadl, Rab44, Ccl2, Txndc8, Fgf20, Hdlbp, Ppm1b, Dpys,
Klrc1, Ccdc127, Slc22a13, Pla2g2e, Vsig10l2, Rassf3, Ms4a8a, F12, Nkain2, Mustn1, OR4X2, Nkx2-4, Wtap, Lrrfip1, Eva1b, LOC102724428, Garin2, Coq8b, Dhcr7, Pagr1a, Pah, Neurog3, Zdhhc22, Slc7a11, Sp8,
Lamtor5, Tuft1, Blk, ZNF429, Jpt2, Gabrp, Sae1, Ncoa6, Trh, Epb41l4b, Myh7, Resp18, Dhdds, Ces1g, Cd300e, Galp, Wdcp, Aif1, Cfap418, Vwa7, Ppp1r17, Acer2, Cdc42ep4, SULT1C4, Sorl1,
Topors, Cisd3, Cramp1, Bloc1s1, Ncor2, Taf7l, Slc35a4, Nrcam, Aqp7, Gper1, Kctd7, Krt71, Slc10a2, Pmvk, Adamts13, Armc1, Sox12, Btrc, Siae, Rad51d, Bpnt1, Mmp16, Fam181a, Dclk3, Ptdss1,
Adora1, Sack1g, Nipal3, Rab7b, Rdx, Avpi1, Hsd3b7, Slc25a34, Adam12, Crebl2, Mbd4, Cc2d2a, Tspan9, Brd10, B3gat2, Mrps34, Fbp1, Pcdhb16, Prrt2, Pigw, Tceal6, Gpt2, Matr3, Krt34, Zbtb45,
Riox1, Hook3, Catsper1, Tektip1, Igfals, Hspa9, Prelid1, Tmt1a, Cacna2d1, Morn4, Anln, Atm, Urm1, Nlrp9b, Gpr88, Pth2r, Pgap1, Pfn3, Cmya5, Tsg101, Ska1, Or10g3, Megf10, Sf3a1, Efna2,
Exosc2, Zrsr2, Mettl26, Dhx34, Emp3, PRR23B, Fkbp10, Pemt, Nfkbiz, Gapdh, Commd1, Zswim3, Syt13, Ttpa, Ctcf, Rpl22l1, Rnf138, ADH1B, Tnfrsf9, Ooep, Cst3, Aqp11, Triml1, Cimap1a, Jph2,
Eral1, Tmem69, Gpx2, Hsf2, Mettl15, Podnl1, Mtch1, H2al3, Eno1, Naa16, Irgq, Bex2, Mpzl1, CES2, Tmem45a, Fam32a, Hadhb, Rnf7, Nagk, Ccdc102a, Mccc2, Runx3, Uchl3, Slc7a3, Slc7a2, Cfap300,
Polr3h, Dok7, Cnot6, Dagla, Armh2, Parp10, Ccn4, Gpnmb, Numb, Gabrr3, Atp8b4, Prrg1, Sash1, Vwce, Fam120b, Scart1, SCGB1C2, Rab20, Sh2d4a, Wrap73, Tmem114, Dmrtb1, Sh3glb2, OR2A1, Actl7a,
Icam4, Klk1, Imp4, Arhgap24, Ankrd37, Prkaa2, Cldn3, Pdha1, Gsdmc, Ldb3, Rtl6, Naa15, Krt10, Cryl1, Haus3, Colec11, Vdac2, Tssk2, Fgd2, Ccm2, Ptx3, Mylk2, Dlx1, Pola1, Syne4,
Pum1, Slc44a4, Fbxl16, Pcyt2, Slc35b3, Dpep2, Gdpd2, Tek, Grm7, Zdhhc12, Pcdhb11, Plekhm2, Nfix, Fut7, Or10a3, Rap1gap, Zic5, Hspa2, REG1A, Lama4, Gmnc, Npas1, Stat5a, Tbc1d9b, Ccdc201,
Plaat3, Hadha, Arhgap40, Trpc4ap, Stap2, VN1R4, 2510039O18Rik, Ntrk1, Or4f17, Brf2, Epn2, Rnf39, Syf2, Trf, Nr2c2, Pdcd1lg2, Cry2, Fbxw10, Atp4a, Sema4c, Cfap97, Gde1, Heatr3, Hmg20a, SIAH1,
Padi1, Rcor3, Dnajc5b, Nlrp3, Ypel2, Nfam1, Slc13a5, Fosl1, OR8G5, Cpxm2, Ypel5, Cd101, Pabpc4, Sec24b, Cul7, Cbx3, Hsd17b4, Bhmt, Pcdha9, TRIM6-TRIM34, Traip, Coq10a, Ifit1bl2, Samtor, Cdipt,
Asph, Cfap36, Osbp2, Arih2, Mterf4, Dtx3, Naa30, Gmds, Dnah17, Slc44a3, H2ab2, Sgca, Pla2g4f, Mad1l1, CYP3A5, Gng12, Slc25a23, Jmjd8, Dnajc19, Rbm33, Mtnr1a, Egfl7, Spint4, Aarsd1, Usp32,
Cbr4, Tnnc1, Crh, Bcas1, Sost, Lypd4, Rasal3, Cebpz, Morc1, Ppm1n, Anapc1, Tafazzin, Grhpr, Glipr2, Bean1, Med25, Serpina9, Ptprq, Brs3, Abca8b, Cldn11, Nrg2, Ucp1, Mea1, Mdga1,
Naglu, Dlat, Myh8, Myot, Spmip3, Peg3, Or5k3, Grm5, Ndst2, Sry, Ppp3ca, Cfap97d1, Lmbr1, Clk4, Mfap5, ZNF45, Hsd3b1, Cyp20a1, Slc51b, ZNF665, Evpl, Ifi44l, Lefty1, Ccdc71, Myod1,
Il11, Pex11g, Tpm3, Vwa3a, Dram1, Ace, Xpnpep2, Slc67a2, Nadk2, Poln, Il1rapl1, Dzip1l, Ndufs2, Kpna2, Slpi, Tmem121, Slc39a13, Mrgprf, Ddo, Fgf5, Cldn15, Slc12a8, Vwa3b, Map3k3, Anp32e,
Itih6, Or2ag2, Jkamp, Cbfb, Hars1, Inf2, Lcn12, Fam167a, Iqcg, OR14A2, Pla2g4d, Prss56, Slc35b4, S1pr5, Kcne1, Rdh16, Fam180a, Tbl2, Anks1, Arhgef7, Ptpre, Il4, CYP4F12, Rrp15, Tnfaip1,
Lgi1, RGPD1, Fam184a, Kctd11, Smyd2, Cmc2, ZNF845, Sos1, Mycbpap, Sdr42e2, Srpx, Rcc2, Dgkg, Gpc4, Cks1b, Ccdc200, Ldhd, Igf1, Cd55, Strip2, Dnase1l1, Dock9, Taf1c, Chga, Aunip,
Akr1c6, Tmem252, Cpa4, Kmo, Gphb5, Tbc1d24, MMP23B, Gpatch3, Zgpat, Thoc3, Pmepa1, Miip, Krt15, Ramac, Tbc1d4, Prdm8, Mgat5, Dnpep, Pxmp2, Rpl11, Smad2, C1ql3, Dnase1l3, Klc3, P2rx3,
Gli1, Srrt, Col9a2, SSX4B, Fgf6, Helt, Tbkbp1, Erich6b, Or52b2, Agpat1, Wnt3, Pkn1, Rab12, Ttc17, Tchhl1, Cdc23, ZNF724, Plin4, Krtap7-1, Psmc5, Ahcy, ZG16B, Ifrd1, SPIN2B, Fbxl20,
Cchcr1, Kank1, Syt15, Cep112, Hoxa1, Cplane1, Or9i1, Arrdc1, Hus1b, Or10x1, Npff, Nudcd3, Exoc7, Ptbp2, Lypd1, Ppp1r9b, Mmp28, Atp13a4, Cnrip1, Zyx, Ang, Txlna, Fam110b, KRABD1, Pdzk1ip1,
Homez, Sh2d2a, Ces4a, Mnx1, Garin4, Ftsj3, Rhbdf1, Cd2ap, Krtap11-1, Foxo6, Chad, ZNF395, Dpysl2, Drp2, Or10d3, Ppp2r2a, Gcnt4, Mybl2, Ccdc42, Il12rb2, Serinc1, Ap5m1, Emp1, Eps8
